Gene list: ZKSCAN3
Species: Homo sapiens
Database: Harmonizome dataset JASPAR Predicted Human Transcription Factor Targets 2025
Description: zinc finger with KRAB and SCAN domains 3.  (NCBI Entrez Gene Database, 80317)
Link: https://ncbi.nlm.nih.gov/gene/80317
Set type: transcription factor
Association: target gene-transcription factor associations predicted using known transcription factor binding site motifs
Measurement: association by computational motif search

Genes (2500):
ENTPD8, SLC39A13-AS1, ASMTL, PRR20E, FAM25G, FARP2, GRID1, ZBED1, DHRSX, TMEM87B, SNX4, TNNI3, TSPY10, GAL3ST3, ERLN, POTEB3, LGALS7B, IQANK1, PPP1R14B, CT45A8, LYNX1, CLDN5, UBE2L5, TNS1, SERINC5,
FGFR3, PCBP3, TMEM120A, ZNF703, ST20-MTHFS, PLD6, B4GAT1, PITPNM1, CCDC188, LYNX1-SLURP2, TDRP, ALPK3, TNFSF4, ASMT, TOR1A, CERS6, CNKSR3, PTGER4, POTEF, PGF, POTEG, SPNS1, ANXA8L1, NLRP3, ENTHD1,
POLR1A, ALAS1, TBXT, PCGF3, AFDN, STK32A, SPG7, ANKRD11, IFNL3, ARPC4-TTLL3, FAM193A, COL5A1, NEDD8, NEDD8-MDP1, RIN1, CHMP4B, ALPP, USF2, TRABD, FKBP8, POU2F2, NUDT16, CDH17, LMF2, ARHGAP9,
POTEI, FANCA, KCTD11, HERC3, KIF21B, SBK1, NRN1L, H4C15, GPR132, UNC13D, DUSP13B, KLF13, SMIM10L2B, FOXI2, MEF2D, DHX58, TRIM6-TRIM34, MYEOV, MAGEL2, ZP4, MSRB1, PIGU, CTCFL, FLII, HACE1,
ZNF148, CSTB, TLX3, CD151, L1CAM, RBM14-RBM4, ARPIN-AP3S2, GPR78, NECTIN4, NBPF10, NICN1, RRM2B, ESRRA, VSIG2, ZNF740, STAT3, RNF208, NSMAF, DOK7, TMEM204, TTC3, SYCP2, CYB5R3, RAMP3, SLC44A4,
ENDOU, GTPBP6, BRD1, YBX2, TMEM230, RAB11FIP1, MED16, LZTS3, FASN, SLCO6A1, TLN1, WASF1, PYDC1, CDX1, HDAC3, RELL2, PLCXD1, FAM168A, BAZ2A, CREB3L4, ARFGAP2, MRPS35, TBC1D3G, EPHB6, PKD1,
IGFBP3, FAM236C, USP35, KLHL26, ASB10, CDC27, NLRP4, CDH15, CSPG4, CRACR2B, VOPP1, STYXL1, PTPN3, PALM2AKAP2, CSK, PTGES2, LDHD, CA6, CT45A10, TESK1, PKN2, BID, ACTG1, SMIM44, DEPP1,
CBFA2T3, NOTCH2NLB, PPP2R2D, DYRK1B, ERICH4, SNAP91, MAGEA4, PARP3, POU3F1, SACK1E, SFTPA2, CT45A7, KIF3A, LFNG, RNASET2, S100A6, TSEN54, CASKIN2, DDOST, KCNH8, EGLN3, ANKRD13B, UBTD2, EEF2K, TLL2,
EDN2, AVPI1, QRICH1, ITLN2, KRT15, ABHD12, ALPG, ELAVL4, DNASE1L2, YPEL2, MEAF6, LRPPRC, DMPK, STK39, TTYH3, NRXN2, PDIA3, MKNK2, TAC4, ZNF786, PNMA5, RGS11, SPSB1, C1QTNF6, LNX1,
PPIC, NUDT22, SLC27A5, TEX44, EVPLL, AKT2, NPW, KCNE3, OLFM1, LRRC71, CRYBB1, ABI3, PLXNB1, P3R3URF, LNCEGFL7OS, SYNGR2, KANK3, KIF26B, DPEP2, CCNF, FKBP10, P3H4, EPX, PCYT2, SYT6,
CFAP73, DHX15, TCF7L1, PERM1, EPOR, INPP5B, ANKRD60, MORC4, RAD9A, INF2, KRT17, PTGS1, PKMYT1, FA2H, STOX2, MMACHC, SMIM5, TMEM74B, AIRE, SCAMP2, TRIO, CFAP90, GPR27, LRFN2, ZBTB7A,
SAP25, CCDC194, PDZD4, SNED1, C1QTNF1, SPATA25, GPIHBP1, SOS1, PXMP2, IFT22, SPI1, STK33, NTSR1, ADI1, DAGLA, DUT-AS1, HIP1, AVPR1B, BAZ1B, HRC, NPAS4, USP42, WIPF3, CTXND1, C1QL1,
VPS72, ZNF83, KCTD21, SDK2, PRSS12, PKD2L1, TNFRSF1A, TMPRSS5, MYOZ3, DNASE1L1, MYO1E, SLC9A7, ZFP36L1, SPIB, MMP28, CYP27C1, EVC2, CCDC24, MTUS1, H3C7, GGTLC3, ZNF652, FLNC, ZNF592, COPZ2,
MAPKAPK3, ADAMTS2, PHKA2, PLXNB3, PIGP, WDR1, CHORDC1, CADM3, FAM13C, RFX8, CDCA2, PTPRCAP, REV1, ZNF777, MKNK1, MOB3C, PMEPA1, FBXL8, SUMO2, COASY, PRLH, GLUL, NKX1-2, ZNF816-ZNF321P, ZNF816,
FAM9C, ZNF605, CHFR, CACNA2D3, KCNB2, MAP1LC3B, TGM1, LTBP3, TEPSIN, NDUFAF8, MIDN, CRMP1, RTP3, NDUFA2, PPY, COX14, CCDC187, PPP2R2A, IFITM10, SOCS4, DSC3, TULP1, IL1RN, KRTAP5-11, IRX6,
NPIPA2, DKK3, CTAG1A, GRK1, GALNT9, SHARPIN, IFI30, DDX19B, AARS1, GPR157, H1-8, RHOBTB2, NPIPA8, IL10RA, PANO1, ACTA2, SPRR1A, RPL15, GAS2L2, RNF112, MAGEA3, POMGNT2, APBB1, DLGAP3, PNKD,
SLC25A22, ZNF395, CMIP, FSD1, ZNF335, MARCHF8, HSF4, PPP3CB, TMEM80, SIK2, MXRA7, C1QTNF12, NAT8, MYO5C, TRIM33, DENND2C, CHAMP1, OBSL1, ARHGAP20, PLIN5, GPRIN1, TAMALIN, SLC4A7, PRKCSH, CYTH4,
DYNLRB1, ADIG, PIERCE1, TNFRSF4, SNAPC4, CYP4F3, GAK, ING3, TMEM175, NOL6, CBY3, PDCD5, PCOLCE, ADAM19, LDB3, POLR1D, KISS1R, FGF4, MMP11, WDR73, NOTCH3, CABLES2, GSR, SNRPD2, HOXB8,
GFUS, ANKRD16, FBH1, PRELID3B, ZNF507, PDPR, BAHD1, PDCD1, HCN4, TRIOBP, RASSF7, RNASE7, AMER1, DUSP28, LPAR3, FOXI1, UPK2, LGR6, HR, GGA3, ENTPD2, PVRIG, DOP1B, PCBD2, TEAD3,
SPTB, TSPAN14, CHADL, CISD3, TMEM269, RPS6KA5, LIMS2, MAMDC4, MARCHF5, STK26, AK7, NACC2, TM7SF3, MLXIPL, DGCR6L, DNAJC11, RAP1GAP, SLC8B1, ZC3H12C, MFNG, P3H1, MAP7D1, OCA2, LYL1, NHLH1,
ZNF598, TEX13B, SCGB3A1, GRM4, BARHL1, UGT2B17, IP6K2, AGBL4, RCN1, MSLN, SAMD11, GATA1, BCL2L12, ADAMTSL4, CLDN3, TMEM243, LINGO1, CFAP77, TRMU, ZNF285, TTC7B, PROCA1, NUP210, MCF2L2, CDCA4,
CD99, BGN, RHOG, CCNYL1B, MTRR, IRF4, GALP, RIC8A, ACTRT2, BET1L, GNG7, ZBTB11, GAMT, EGR4, SOS2, STK24, ZFP92, MFSD6L, ARSD, FLYWCH2, PRSS53, NANOS1, LGI4, AGAP5, MPPED1,
ISCA2, BAIAP2L2, TBC1D13, CDC25A, CATSPERQ, TMEM114, SLC25A34, SSH3, DNPEP, FUCA1, CYP2R1, IGF2, FXYD6-FXYD2, LCAT, KIAA0930, NUDT3, ZNF594, TIMCC, DHX34, MAD1L1, ZNF91, SLC48A1, CACNA1B, ZDHHC5, BAG5,
COA8, SLC38A2, TTC38, TMEM119, KCNH2, AKR1B1, TMEM223, KNCN, HOXD13, SLC38A10, LRRC41, FLT1, AHNAK2, PLEKHA7, BBLN, UFSP1, CDH5, ALX3, PDGFRB, TWIST2, C1QC, NOTUM, ARPC5, PDXK, NLRC3,
GOLGA8B, SDF4, CDC34, STK32B, TMED7-TICAM2, RAMP1, PDPK1, CALM3, EFNA2, MUC16, ASTN2, TANC1, POC1B-GALNT4, GMPR2, EVPL, BCL9L, ASB6, TRPC1, TINAGL1, PROC, APAF1, RUMY2, RUMY1, IKBIP, RASGEF1C,
CSAD, CPSF2, TSPAN5, KIAA0753, TXNDC17, RPL8, WDR97, SLC7A1, TNNI2, FXYD7, PILRB, REX1BD, AGAP9, SHISA4, KDF1, KCNK5, EML5, BARX1, GRIFIN, ASPH, SYNJ1, MTFR1L, CLIC4, ZGPAT, PTK6,
ABHD14A, REPS1, TLCD4-RWDD3, RFPL2, PTGDS, CHST13, SLC34A1, CISH, CNPY1, SHROOM4, SOWAHB, MOGAT3, NFAM1, ACD, KLRD1, CAND2, TMEM18, FERMT1, NTN5, SRL, NKD2, PHGDH, TMIE, CYFIP1, GOLGA7B,
CSNK1G1, FAM217B, NRBP2, EMD, OVOL3, HACD2, TRIM10, ARFRP1, TUBB, FBXW4, SLC23A1, ADA, SPDEF, DCST2, DCST1, KNDC1, PRKX, COX18, CPOX, H2AB2, GALR3, ABHD17B, MOV10L1, DCTPP1, BTBD17,
AIFM3, CBLN4, NELFA, PRXL2B, RPP38, STK10, WRAP73, BCORL1, PPP1R9B, NPPC, TMEM52, IFI27, TLR5, NAA10, PRELP, DNAI1, ALS2CL, RCC1L, EPHB2, AQP12B, FBXO5, LMX1B, PRKD2, ELOVL1, LARP4B,
ADAMTS4, SHE, ADAM12, ZNF367, SLC9D1, GCDH, ZNF775, MAP3K3, DPEP3, MXD3, MASP2, SYNPO2L, RIPPLY3, ERP29, CLTCL1, TMEM217, TMEM217B, NKX6-2, GPR12, SLC24A3, KCNJ11, DOCK11, GNG12, H2BC4, LPAR1,
CLIC3, GPR161, NCAPG, WASHC2C, TBC1D3L, TRMT61A, TEX30, FAM180B, MYORG, ZNF644, JUP, ARFGEF3, ANKRD36, DPCD, MIURF, SGCB, ANKRD18B, RAP1GDS1, FKRP, LCE1D, PICALM, ZFTRAF1, CCDC34, DYNLT1, KRTCAP3,
OPTN, KCNQ1, DAZAP1, CDHR5, PPP1R3E, STAU2, TSEN2, SBF1, LRIG1, PLA2G2C, GPRC5C, OGDHL, WIPI2, LIN9, FHOD1, CCNE1, THBD, TMEM190, HOXC11, ZMYND19, CSDC2, POLR2J3, LILRB5, TIFAB, HAMP,
TET3, CHTF18, TMEM229B, SPSB3, ADRA2C, NGF, TTC6, GPC1, PLPPR2, XPO4, STRN, SLC41A2, GSTZ1, POMT2, SOHLH1, POFUT2, KCNJ5, CHRNG, LRP3, PRR33, RTN4RL2, ELOVL2, COL9A3, GLT1D1, SRMS,
HIPK4, MYLK2, AXIN2, SRRM5, NKX3-2, THRB, HDGFL1, TCERG1, RNF126, SYTL3, LENEP, ZFAT, RAB43, KLRG2, ZBTB5, PTGES, MINDY4, CACNA1S, CCDC200, NT5DC3, ARMC7, RNASEH1, PCDHGA5, AHRR, PRKAR1B,
PANX2, COL6A2, POLK, TNK1, RFNG, CAMKV, HOXA4, TBC1D3, TBC1D3B, TBC1D3I, KIF22, COL8A2, CCDC6, MPZ, ASAP1, SYT7, SH2D3C, NEFH, NYAP1, TAFAZZIN, CCDC33, TSSK3, PLA2G3, KDM5B, TP53INP1,
PRICKLE1, RBM47, BCL11B, HAL, DAPK3, LRRC26, HMX1, SLX1A, SLX1B, BOLA2B, MCIDAS, PDIA4, CADPS, ANKRD29, AMZ1, ZKSCAN2, CD2BP2, CDCA3, NOPCHAP1, CYP4F12, C1QTNF5, MAGEA1, KDM7A, KLHDC8B, GUSB,
FAM168B, BCL2L2-PABPN1, PRNP, TFE3, PIP4K2C, FREY1, UBL4A, CA8, LYPD3, IL3, EIF4A3, THOC6, POMZP3, APBA3, RPH3A, WWC3, FOSL2, TCOF1, TEAD2, ELL2, RNF224, ABCA5, CHCHD10, SLC6A8, MYBPHL,
PLA2G4D, CPAMD8, CAMSAP3, THOC3, EGR1, SLC49A3, NF1, LYPD2, MIMS1, RNMT, SQSTM1, WEE1, NHSL2, TAF9, MRPL38, AK6, CYP26B1, PAQR6, ISX, KRTAP10-10, PACSIN2, FECH, GINS1, NFE2, COPZ1,
HORMAD2, CD8B2, SLC38A3, MYO15A, MED13L, LCN6, ZNF629, MAN1B1, CIB1, RBMS1, WNT7B, HES5, PGRMC1, P2RY4, PDZRN3, DBN1, DDX17, CDK17, ZNF525, SLC16A8, KLK5, NBPF1, DMAP1, UPK3BL1, RGL3,
CYYR1, SYNE3, POTEC, FITM1, SLPI, SMIM46, CTRB2, TANK, MTMR7, ARAP1, TEX13C, CTAG1B, TMPRSS13, PPP1R14A, MMP1, POU4F3, LEMD2, NTF4, TCFL5, SMARCD3, SLC25A29, SLC7A2, ECE1, PTPRK, TGFBRAP1,
EDEM1, SCARF2, CCDC88B, HS1BP3, STK25, DDIT4L, ELAVL1, S100A4, S100A3, LAPTM5, LMNTD2, RBX1, SLC44A2, CAMTA2, GNGT2, LOXL1, BCL6B, CILK1, MAPK11, GLT8D1, NEMP1, EMC6, TAX1BP3, BEGAIN, RNF38,
RNASEH2B, RGS14, KRT3, SMOC2, EIF2AK1, RCC2, PITPNM2, TCF7L2, MYL11, CEMP1, CBARP, TMEM89, ZFYVE21, FBXL15, TSSK2, GNL1, LRRC74B, PITPNA, ZNF316, WDR24, MTMR6, OBSCN, ZNF732, LMBR1, MYOD1,
JRK, ERGIC2, GBE1, CCNA2, FBXO41, ACP2, RANBP1, ARB2A, PLCD1, NTN4, KCNT1, S1PR5, HS3ST3A1, COX19, CTRL, FAM171A1, LRP8, ZNF343, PROM2, SH3TC2, AWAT2, DDX6, MYOCD, SLCO5A1, MRPS7,
CUL2, NPC1L1, TPSG1, FGF17, SIN3A, DDAH2, MBOAT1, ZMYM2, VSTM4, TMEM237, TIMM10, PIK3R2, WASL, GSDME, AGRN, S100A8, QPRT, PGLYRP1, TMEM182, BICDL2, SLC67A2, HOGA1, CLIC6, PAWR, SCAI,
ZNF100, CARMIL2, EZH2, XKR5, FYCO1, MAF1, TREM2, RIPK4, TXN2, TPTE, MYLK3, ZNF547, MEGF6, TTC39B, PTPRT, TMEM278, AQP12A, SOX5, UPK1A, SPATA17, NSMF, LMTK1, TPPP, CACNA1G, ABCA7,
DKK1, NAV3, GABRR2, CEP72, SMARCC1, SNRPF, ATXN1, RNASEH2A, MYO5B, SLC35D4, SLC12A3, RCOR2, GRID2, ADAMTS8, ASB16, C1QTNF8, ACTR1B, SLC26A5, GABRE, METRN, FAM89A, TAF3, SLC25A21, KDM2B, EIF5A2,
PTPN7, BTBD10, PARP6, DUSP6, JAK3, SMIM1, RDH10, DEFB103A, HEG1, SLC8A2, TMEM115, ROPN1, KDM4D, TCF19, CCHCR1, NOL12, FNBP4, KRT78, KLF10, ZKSCAN7, MYL9, ZNF7, GRSF1, ANKRD52, HOXC8,
DNAH17, CLDN9, TMC4, DTX1, H2AC19, ULBP3, TYSND1, ADAMTSL5, YWHAG, PCED1A, ADAT3, POM121L12, PRPH2, HRH2, DLG5, RAB22A, SSR2, UCN, GNPDA1, RPS4X, PHF19, SLC25A25, HBEGF, MDGA1, A4GALT,
NT5C3B, BCAP31, SGK3, HMGA1, NDUFAB1, PALM3, FBXL3, ADSS2, ITPKA, MAP3K2, CDC40, TEX13A, ANKRD6, BRD4, RNF14, NUDT1, MRM2, CNRIP1, FNIP1, PADI4, BNIP2, QKI, GTF3C1, KRT9, MMEL1,
NOXO1, TNFRSF6B, FOSL1, AJM1, CYSRT1, FDXR, SCML2, FBF1, POLGARF, BNIP3, ZER1, ETNK2, TSNAX-DT, CACNG7, ZNF684, ADD1, HRNR, CST4, LSM10, TMEM160, UBAP2, GEMIN7, PLK5, SREBF1, MAP6D1,
KCNQ3, PHF21B, SUV39H2, NHLRC1, DUSP9, PLEKHA4, TRIP12, EMILIN2, TMEM215, NPHS1, NPAS2, BIN2, GRIP2, TARBP1, HFM1, CENPL, S100A9, DIRAS1, DARS2, KCNK4, RAB2A, IL17REL, SAPCD1, TMEM233, TIPE1,
RMP64, TSPAN17, XIRP1, PKP3, IRF7, TRAPPC2L, RSPH10B, POC1B, KANK4, SUSD2, UCMA, CRHR2, POLR3D, PNPLA3, GNG14, RAB1B, RGS7, EPS15, HOXB7, RPL37, TIAL1, CEBPD, SUSD3, NKX2-1, HAGHL,
MORN1, PLA2G6, TMEM210, DHCR24, ZFPM1, IRF2BPL, TTC24, RAD51, MCM7, FOXA1, TP53I11, KLF15, PTPMT1, EEPD1, PLSCR3, TSTD1, TNFRSF12A, GJB4, LLGL1, PFKFB4, RGS12, CARD16, RORA, SLC22A5, FBXO44,
ZNF79, BMF, BCL2L13, NR5A1, CD59, TMEM221, HECTD1, LRRC56, TMEM97, PTPRN2, PAQR9, DCUN1D2, GJC2, BEST2, PSMB3, GPR63, DGCR2, GAST, LZTS2, RGS9BP, MEAK7, NFATC1, BTBD19, TIGD5, BMAL2,
VSTM5, SMARCD2, ENPP7, ALDH3B1, ATOSA, SLC25A23, DYNLT4, MICALL2, RTL6, SLC4A1, TBC1D26, ZNF260, DNAJA2, AIFM2, SYT12, POLG2, JUN, MAFK, RAB13, CCDC78, NUDT5, NME3, MVD, ZNF428, TDRD10,
LIN52, SH3GL1, LRRC23, GAS2L1, ST6GAL2, NELFE, SKIC2, KIAA0586, RAB32, STPG3, DENND1C, BABAM1, CPSF7, SDHAF2, CDSN, TLE5, SYSRN, VAX2, PLEKHH1, AGFG1, GFAP, SESN1, LIMD2, CEP57L1, BTBD6,
PPP1R36, KIF18A, IRF5, PDS5A, LAD1, SH3BP4, WASHC2A, KPNA1, ZNF215, MAGEC1, PIEZO1, TBX21, FZR1, TMEM127, EFHD2, SYNPO, SOBP, EFCC1, ERCC6, TBC1D10A, DEFB119, ILDR1, CCDC3, USH1G, ATP5PO,
RAB6B, DNMT3A, MTMR4, PCSK7, ZNF783, SIM1, ZNF524, CXCL14, FBXW11, ARHGAP4, SCX, SALL1, NCOR2, PCLO, MCRIP1, DVL2, CNGB1, FIS1, MEGF11, EPCAM, TMEM158, MED12, PYURF, DSN1, PIGY,
UCP2, ZNF277, TSC2, DOCK4, TMEM132D, LDLRAD1, EHD2, FRMD3, ENOX2, CECR2, ZMYND8, JAK1, CLCN7, AGPS, CCT3, TRAPPC6A, CYBA, ATP6V0D1, BEX2, MROH6, TRPM5, AGPAT2, TNFRSF25, GALK1, PGAM2,
PTPN18, NUTF2, CEACAM7, HDAC11, NOP2, ANKK1, HOXA10, RPL3, ALAD, HOXA10-HOXA9, PM20D1, PXDC1, TENT5B, ZCCHC24, NKAP, ACSM3, SP100, NINJ1, ATP5PD, AMIGO3, PSMG2, SPIRE1, ATP8B1, CCN4, COMTD1,
DIPK2A, SERPINB1, PRAC2, CPNE2, EOGT, NMNAT2, EGFL7, PARP4, DCAF12, ZBTB34, DDTL, DENND1A, DGCR8, GLIS1, SHROOM1, AP5B1, DNAAF3, PEX6, TEKTIP1, GPR148, PPA1, SLC4A8, TBC1D22B, CALML6, DEAF1,
CDPF1, RRP1B, ACTR3, CERS1, PSORS1C1, ZNF320, USP3, ZNF496, PYGL, CRB3, MTCL3, MPDU1, MAP7D2, ZPR1, LHFPL2, PHYKPL, KRT74, HRAS, CDH4, ARHGEF40, MS4A7, MS4A14, ACVR1, UPP2, CRACDL,
RNF166, CTU2, PRKCA, ELFN2, FZD9, CFAP45, PSME2, GJD3, ZNF835, SOWAHD, KANK2, CRYGN, ANKS3, VAMP5, DNAAF8, SLC6A6, SAP30L, SIVA1, RBBP8NL, FXR2, CAMK2D, IRF2BP1, SEPSECS, OAS1, LCTL,
FAM120B, FBLIM1, SLC25A51, SNX22, CARMIL3, GALNT12, CAPN11, CORO1C, CALCOCO2, CTPS2, HSD3B7, CEP164, FXYD3, EPHB1, DENND4B, TMSB15B, NAPSA, CIBAR2, HSF1, VPS39, ADO, BOP1, SPAAR, SFMBT1, GTF3C2,
MIPEP, ITIH5, ALOX12B, RAD21, SBK2, HAUS7, AKAP8, LMNB2, LSR, MCRS1, CHTF8, ZNF557, VAMP2, MBD3L3, MIER2, PRPF40B, DERPC, SP140L, MOCOS, RASL10A, FDX2, TFCP2, SPPL2A, RIMKLA, ZSCAN29,
CBX7, TRIM47, GNG13, NARS1, RP9, CENPT, BBS9, DALRD3, KCNK3, CDC42SE1, SF3A3, GPR68, MAOB, STARD9, S100A7, ZNF862, NALF1, MRPL40, MAGOHB, SNF8, SHISA2, DOLPP1, ADGRB2, RBFOX3, FBXL17,
SAMD10, SOAT1, SMIM43, DZIP1L, NUMBL, SMARCA1, SLC12A6, TBCD, CCNB1, BTG3, ABCB6, DUSP12, CEP290, TMTC3, VWA7, COPRS, MSMO1, DPPA2, HOOK2, ARG2, CNPY3, ARHGAP28, UAP1, CHST15, TOP1MT,
GAS1, ABL2, C1D, NCAPD3, TMED1, ZNF746, DENND2D, BICD2, CST11, SLTM, ATXN3, RPUSD1, MRPS34, SLC28A2, NDUFA5, DLG1, PRMT5, VPS37B, ANKS6, OTUD6A, IFNL4, AK8, IRF6, CAPRIN1, FNDC5,
IGF2R, SPECC1L, NRG4, TMEM266, EPHA2, DMTN, NPRL2, PTF1A, ZIM2, RHOD, PEG3, DNASE2, OSBP, PLVAP, MEF2B, RFXANK, FUOM, SLC45A1, MYBBP1A, PARS2, KRT84, FXYD5, DCAF16, S100A7A, IPO13,
CIMIP2C, SRRM3, DENND6B, CHML, MOSPD2, TTF2, UBE2B, CDKL3, HDAC10, KCNK17, CCT8L2, ZNF337, URGCP-MRPS24, FAM47E-STBD1, GLG1, JAKMIP3, KCNH6, ALDH1A3, RAB36, DDIT4, MAN2B1, WDR83, MSH3, DHFR, PACS1,
ST6GALNAC2, RGS10, ARMC5, TSR2, NCKAP5L, KRT73, LRRC59, CD74, PTGER1, RNF141, RIOX2, CTSK, COPS3, PLEKHG4, SCGB1C2, RRS1, MPC1, RAB3IL1, CD93, PGLYRP3, MED22, SYDE2, IFT27, TRMT1L, PRAG1,
SLC6A9, MBNL3, CD300C, KASH5, RNASE1, FAM161B, KAT8, ACAD10, C6orf89, DESI2, OSR1, PAQR7, ARHGEF5, AP2B1, AQP5, GRAMD2A, RNFT1-DT, CHRAC1, PPEF2, GALNT10, FAM219A, LRRC75A, RFPL3, LILRA6, MAMDC2,
SAYSD1, ACAA1, ZMIZ1, CIMAP1D, FAM187A, TSEN15, DDX51, NOC4L, VWA1, CKM, SLC35E4, ACTL7B, DYNLT3, IGF2BP2, ISOC1, RCHY1, SLC29A2, TMEM184A, RPL7A, SLC7A14, AP4B1, FMNL3, TSPY8, TSPY4, TSPY9,
NBAS, ANKZF1, ATG9A, MAP2K1, TIPIN, SLC38A5, TPTE2, CNN3, ZBTB7B, SLC7A7, MRPL52, TMEM92, SYF2, DKKL1, TADA3, XPNPEP1, NABP2, GJB5, HOOK3, LRMDA, C1QL2, NUTM2F, MYH7B, RPTN, MRPS5,
IFNAR2, KIF25, LMX1A, GRB7, GRIN3A, SSNA1, CDIP1, KRT14, GUK1, ANKRD62, RIMBP2, ARSI, TBC1D28, DGAT1, FAM111A, FLVCR1, PCDH12, KHDC1, C3, GUCY1A2, ISM1, ABLIM1, TBX4, CX3CL1, HSF5,
HCN3, RPEL1, OTUD7A, CIMIP2B, PLAG1, RNF216, BCL2L10, CRNN, MRLN, DPH3, OXNAD1, NLRP13, LARP1, GCC2, PRR23D2, WDR6, SLC45A3, AK1, GHRH, CYTH3, SYT17, B3GNT2, SBDS, RACK1, ST14,
TSC22D4, TPSB2, HYAL2, MUC5B, UCN2, RDH5, RASL12, KBTBD13, PRKCQ, NBPF15, JMJD8, PIKFYVE, RHBDF2, FAM110C, PYROXD2, SNCG, CAB39L, ASAP3, PRSS27, SMAD9, GPC3, EPS8L1, RPH3AL, KCMF1, IGLL5,
USP36, ACTL6B, IQSEC2, EEA1, CACNG1, MED13, TFF1, PLCXD3, TMSB15C, SLC25A33, MAJIN, VPS16, SLC35D1, CPT1C, ZNF248, DGLUCY, ATP8B4, PIGV, VDAC2, TRPV6, LRRC3C, HERC2, TMIGD2, DLK2, GPR20,
GYG1, BEAN1, RAX2, CHAF1A, KIAA0040, ADGRA2, ELMO3, DYM, VPS33A, RFC2, IP6K3, PROKR1, PVALEF, ABHD14A-ACY1, SLC22A15, CENPS-CORT, RIPK1, CRTAC1, NALCN, HADHA, CRAMP1, OXCT2, LAMTOR1, HOXA6, SAR1B,
PRG2, GHRHR, MRPL32, DENND4A, SMPDL3B, ATP9A, ALKBH2, PAM16, ZMIZ2, SGMS1, LBHD2, CFAP410, XRCC3, KLHDC10, BLTP3B, SIGLEC16, GFRA2, WDR35, UBE2Q2, TYROBP, ERICH3, NAP1L4, TRIM11, EGFR, SMOX,
GANAB, FBXO24, TSR3, APOA5, GNPTG, DDB1, TGM7, ZNF251, ARHGAP39, PLCB3, SLC2A4RG, SLC7A4, PSTK, NIPSNAP1, TTLL9, ASPRV1, DUSP15, DNAJC2, CIMIP2A, IGFBP4, KRT18, SP9, LBX1, GAPDH, GDPD2,
CHID1, SH2D6, TKFC, S100A14, DDX47, CEP131, GATAD2B, FAM110D, COL5A3, SCAND3, TMEM121, SAT2, ADAMTS7, FRS3, TOMM6, BCL7B, RNF19A, PHF23, PLEKHN1, PVALB, GTPBP3, ANO8, ABHD18, CLEC1A, MTA2,
PACSIN3, STXBP1, EARS2, LSM4, FBXO36, CANT1, CASP3, OVCA2, MKRN1, CBL, SLCO4A1, NOC3L, KBTBD4, FNBP1, TMEM231, ZHX2, GRIK1, TSPAN9, SERPINA2, OLFM2, SLC26A1, TCEA3, SDC4, AMH, CELF4,
CHCHD2, PRSS56, UROS, FXYD4, WDR54, RHBG, RAD18, ZNF490, CEP170B, ZC3H7A, ANKRD40CL, SIPA1, TUBB6, KCNMB3, CCR7, HACL2, HGFAC, PRSS58, HEPHL1, TNFAIP1, IFT20, FOXM1, TULP3, MTURN, MSI1,
STKLD1, MRPL3, NCOA6, UBE2G1, CCDC62, AKAP1, TEX29, AMFR, ACTR6, PSMD6, OCIAD2, B3GNT7, PLPP4, SEC14L4, SHISA9, ICOSLG, ACOT13, TDP2, HLA-DMA, DNASE1, RNASE12, CYP1A1, PRICKLE2, FGF23, MEIG1,
DCLRE1C, EEF1AKMT2, PTPN11, SLC52A3, KLF2, PRDX5, ZSWIM4, LAMA1, OTOG, SAMD4A, PTGIR, TRIM71, STXBP6, OVOL1, TEX13D, TRARG1, SYT10, TEDC1, ZXDC, DNER, TSPAN2, ZNF497, MIS18A, CD40, GPRIN2,
CCDC137, FBXL6, SPDYC, TMC6, REXO4, SERPING1, DDI1, SUPT20HL2, INPP5A, PRDM16, THAP11, CCDC88A, POU2F3, SMYD5, ADSS1, RAB3B, VPS51, CATSPERH, TMEM59, KDM5C, SH3BP1, TMUB1, KCNMA1, TGM2, SPATA2,
DZIP1, ZNF610, PRR14L, FLT4, SPTSSA, OTULIN, IFNGR1, NADK, CT47C1, INPP4A, KCNA3, TMEM37, PGAP3, BCAT2, GLYCTK, TBX5, CFAP418, SPEGNB, AAGAB, HS3ST6, TBC1D25, TRIM41, NUDT8, VDR, NEDD4,
KLHDC7B, FANCI, GRK5, CD209, GNRH2, CDA, GPR3, NUDT19, OSBPL5, CLSTN1, KLHL13, TRMT2B, CD300E, AP1G2, RRP15, PLLP, SRD5A1, NSUN2, BAD, KRABD3, RFX1, EXOC5, AP5M1, ZNF737, DUS1L,
CATSPER3, PPFIA4, NIPAL3, SDF2, SUPT6H, UNG, GATA3, SLC17A1, AKR7A3, MPV17L2, STARD5, MED31, VPS35L, EDN3, IL4R, HSPA12B, PFDN6, ZNF517, TAF11L11, CLMP, SAP130, APOL3, TNS2, NDUFB1, TIE1,
CHMP4C, CA2, UBE2Z, AKT3, PIGC, TBC1D2, ZFAND2A, COPS9, FBXO45, DTNB, RPS6KA1, SPIDR, C1QTNF4, CREM, KALRN, RPS21-DT, PPP2R3B, DPF3, ATP13A1, PLD4, SKI, POTEB, PEF1, TCF20, NLGN3,
CACNG2, UXS1, DOCK7, UBR4, SH3BP5L, RNPS1, CTSW, NPTXR, TBC1D16, SLC25A13, ENO1, CDK19, PLIN3, EXOC3L2, TSLIG3C, SCGB1D4, ZMYND12, PPCS, CNN2, IRF8, HTRA2, RIMBP3C, RIMBP3, SGSM2, LRP5,
PTBP3, SPNS3, SLC35B2, KLHL30, HSPB1, SLC25A35, NCAPH2, PHF2, SYNE1, CGRRF1, SH2D4A, PLA2G4E, CTDSP1, PSAPL1, GRHPR, RTL8A, KRTAP12-1, NUBP2, TMEM41B, FAT1, OXT, EBF3, MCM6, EPS8L3, CAPN5,
IGLL1, PPTC7, PI4K2A, VWCE, RCAN2, FBXO15, IGF2BP1, OASL, PPP1R26, DMRTA2, TPR, SDC1, FAM89B, TUB, NAB2, TMEM234, ODR4, TP53I13, EOMES, WNT4, NLGN2, PGAP4, DNAJC14, SRRM1, ZNF219,
SYNE4, LRRC47, ZSWIM8, COQ7, ADM, SIX2, NPY4R2, TAPBP, XBP1, PDAP1, THEM6, ABCA4, MYL10, BUD31, MLF2, TMEM135, ADAM33, CSGALNACT2, PANK4, TRIM7, SPOCK2, PHRF1, RPN1, CBLIF, CHCHD5,
ZIC2, SOWAHC, FOXJ3, TRPV4, HECTD4, SEPTIN10, LYAR, MARVELD3, ZBTB49, PLAT, C5, IGSF22, SLC25A37, GTSE1, MRPS16, BAG1, ATG4D, QARS1, FGF13, KITLG, UNC13A, MIIP, PCNX2, PFKL, BMP8A,
FGF20, IGF1R, IGFALS, DKC1, NOMO2, RD3, HSPBAP1, HUWE1, ARTN, LRRC18, GKN1, DHH, GLYATL2, ZNHIT1, ZNF232, TUBB3, DUSP3, CFAP97D1, UBTF, CSNK1G2, PIK3C2B, RASGRP4, ESRRB, ERI3, CHSY1,
GRM8, ZNF850, DIPK1B, ZAP70, ERN2, APOB, FAM120A, CDIPT, GAL3ST1, TENT5C, LYSMD3, WDR27, TRIB3, ATP4A, ATCAY, CLXN, CKMT2, CCDC183, HNRNPH3, PRMT3, PIP5K1C, INSM1, LRRC10B, ZNF236, PKNOX2,
COPS7B, RUFY2, VENTX, CTDP1, ZDHHC8, ZZZ3, TRAPPC3, CERS4, TNKS, PTPRA, SCRT1, NUB1, PSMB8, EAF1, PHLPP1, CDC123, HOXA3, SLC32A1, TIGD2, DNAJC1, TMEM176A, ADSL, ITPKB, KIF11, ZFP82,
IDE, OXTR, USP25, AGPAT3, RNF4, MCAM, DCUN1D5, CCDC146, GRAMD4, NCS1, MAP3K14, GIPC1, SEPTIN3, ADCY7, RNF19B, TRIM21, RNF138, CACNB2, RFWD3, SPATA20, KCNQ2, FMNL1-AS1, TIMM9, ZFP28, VDAC1
